Organism: Caenorhabditis elegans
Source: TFLink, small- and large-scale evidence

Targets (397):
puf-9 vig-1 mdt-6 mix-1 scc-2 rps-12 hrpu-2 nurf-1 hsp-110 lsm-5 sco-1 mask-1 cox-5A athp-1 rpsa-1 ppm-1.A lin-9 pqn-27 ekl-1 drr-2 epg-8 pbs-3 snpn-1 rsl-24D1 mars-1
gcy-33 tbc-6 aex-5 eif-2Bgamma mpdu-1 let-607 clu-1 hsp-1 orc-5 nucb-1 ndk-1 reps-1 larp-1 pbs-1 rpl-7A hut-1 eel-1 tim-1 vps-4 pabp-2 pdhk-2 tbc-14 tbc-20 lpd-9 simr-1
mdt-19 imb-1 mrpl-55 rps-3A umps-1 emb-5 sdha-1 egg-5 pdi-3 ifet-1 cdk-5 gst-9 phm-2 fbxb-72 set-16 pmp-2 mrck-1 eif-3.C dnj-11 mafr-1 ndx-6 atx-2 ccar-1 sec-3 rpl-21
mrps-7 rfp-1 srh-16 uba-2 timm-23 hsp-60 nhl-2 cox-4 vha-12 hmgs-1 cox-14 gcn-1 vps-32.1 rps-15 tag-124 ipla-6 ddp-1 fkb-6 lst-5 hsr-9 rde-4 dpy-27 jun-1 dad-1 chd-7
egas-1 tre-1 fipr-17 mrpl-49 zwl-1 rpl-15 nol-58 dot-1.1 tomm-20 kle-2 hpr-17 atad-3 ekl-4 ubxn-2 eef-2 gst-27 abhd-11.2 mrpl-32 rme-4 ska-3 fbxb-85 spr-2 smr-1 lin-53 pfd-1
fust-1 seip-1 cox-6B let-630 rpl-37A erh-1 ppgn-1 dbt-1 eef-1A.1 rpl-23A.2 npp-19 nrde-2 agt-2 ubq-2 vps-28 egl-30 txdc-9 mtcu-2 gpap-1 wwp-1 dnsn-1 srbc-58 set-21 phb-2 spc-1
rbg-3 aps-1 rde-2 vps-51 dld-1 dnj-22 wee-1.3 rps-20 hcp-6 atp-1 ubql-1 rbd-1 emb-1 cyn-3 ced-5 wve-1 kat-1 rps-19 dpy-11 spas-1 trr-1 cnk-1 sip-1 rpl-35A knl-3
atp-2 mans-3 bag-1 rsp-1 klc-1 mcm-10 sor-3 rab-18 atp-3 sri-5 tag-281 aps-3 clsp-1 cebp-2 cbp-1 mev-1 rpl-3 ins-39 pfd-6 mrpl-12 plrg-1 cyb-1 jhdm-1 prmt-5 rps-28
pqn-80 gcn-2 dpm-3 edc-4 unc-14 rpl-18A cyn-1 iff-2 ify-1 cdc-6 tos-1 pqbp-1.1 prpf-4 smgl-1 mrpl-28 lin-35 lin-54 vha-8 akap-17A ran-5 tag-65 gmps-1 dnj-13 sec-61.G mog-4
tag-340 chmp-7 ddx-23 pigk-1 rpl-31 pak-2 kbp-4 let-70 kin-14 cox-10 rpl-17 rpt-2 cpsf-1 srpa-68 chin-1 ruvb-2 jmjd-4 ufd-3 ccz-1 drsh-1 ints-4 ima-2 lpd-2 dnj-9 hex-3
cdc-48.1 mut-15 mif-4 rfc-4 cct-1 rpn-2 dpf-3 ufbp-1 his-1 nra-2 nhr-47 sti-1 ntl-11 smu-1 adr-1 rpl-28 scpl-3 nxt-1 rpl-13 misc-1 usp-39 nola-3 rpl-36 taf-4 rab-7
rbc-2 polh-1 vps-25 icd-2 let-858 dnj-19 rpn-3 manf-1 dcap-1 cap-2 pqn-59 rps-14 zfp-1 wts-1 lin-28 rpb-11 ogt-1 natc-1 gasr-8 rpl-11.2 scyl-1 rsr-1 tag-280 pqn-51 kars-1
nos-3 col-63 suf-1 rpl-12 vps-37 pus-1 sqd-1 cept-2 teg-1 thoc-7 mpz-5 set-26 ttb-1 wip-1 rpl-29 grp-1 farl-11 sop-3 mics-1 rpl-23 cyc-2.1 sar-1 mcrs-1 lig-4 rpb-7
lin-7 eif-3.D sly-1 pro-1 tftc-1 pafo-1 kel-3 hsp-90 pinn-1 apb-1 thoc-5 mrps-17 sup-35 ucr-2.2 pde-12 nol-56 rps-23 mrpl-23 trm-2A pri-2 prp-19 his-2 eif-3.B mekk-3 mif-3
nsf-1 tba-2 icd-1 rpl-22 cct-8 tag-325 mdf-2 rpl-35 cyc-1 haf-3 sms-2 hmg-1.2 epg-7 rpl-41.2 mes-2 ikke-1 pigq-1 ash-2 metl-1 wdr-46 cpt-2 mig-38 ttc-7 par-2 zip-4
mig-5 fib-1 mex-1 frg-1 lpd-3 swp-1 rps-15A lst-6 mek-5 symk-1 syx-5 rsp-2 hsp-6 sec-15 pcaf-1 sec-24.1 rps-4 tasp-1 acin-1 ztf-3 marb-1 rbg-2

Transcription factor: aly-2 (Chromatin target of PRMT1 protein C-terminal domain-containing protein)
